GO term: protein deglycation
Species: Gallus gallus
Database: Gene Ontology annotations
Description: The removal of a sugar or dicarbonyl from a glycated protein.
Identifier: GO:0036525
Parent terms: is a protein repair; is a protein modification process
Aspect: biological process
Evidence codes: IBA biological aspect of ancestor

Genes annotated directly (1):
- FN3KRP (fructosamine 3 kinase related protein): involved in, IBA
